Pathway: Synthesis of PIPs at the ER membrane
Species: Rattus norvegicus
Database: Reactome, Enrichment Map gene sets
Identifier: R-RNO-1483248.1
Note: members projected from human orthologs

Genes (5):
Mtmr2 Pi4k2b Pi4ka Sacm1l Sbf1
